Disease: Lennox-Gastaut syndrome
Species: Caenorhabditis elegans
Database: Alliance of Genome Resources disease annotations
Description: A childhood electroclinical syndrome that is characterized by frequent seizures and intellectual disability that present in early childhood.
Identifier: DOID:0050561
Synonyms: childhood epileptic encephalopathy with diffuse slow spikes and waves; epileptic encephalopathy, Lennox-Gastaut type; Lennox-Gastaut syndromes; Lennox syndrome; macrocephaly and epileptic encephalopathy
Parent terms: is a childhood electroclinical syndrome
Evidence codes: IEA electronic annotation

Associated genes (2):
- dgk-4 (Diacylglycerol kinase): implicated via orthology, IEA based on Dgkd (Mmu)
- gab-1 (Gamma-aminobutyric acid receptor subunit beta): implicated via orthology, IEA based on Gabrb3 (Mmu)
